Organism: Homo sapiens
Source: Harmonizome dataset GeneSigDB Published Gene Signatures
Set type: PubMedID
Association: gene-PubMedID associations by PubMedID of publication reporting gene signature
Measurement: association by data aggregation

Genes (23):
ARG1, CCL11, CCL2, CCL7, CH25H, CHIA, CLCA3P, ESD, F10, GATM, GPX2, GSTO1, KCNJ15, LCN2, MMP12, REG3G, SAA3P, SERPINA3, SLC5A1, SOCS3, SRXN1, TIMP1, UBTF

Gene list: 20412141-Table1
Study: PMID:20412141
Link: http://genesigdb.org/genesigdb/signaturedetail.jsp?signatureId=20412141-Table1
